Organism: Homo sapiens
Source: Enrichr library lncHUB lncRNA Co-Expression
Set type: genes whose expression correlates most with the named gene across public RNA-seq samples
Resource: https://amp.pharm.mssm.edu/lnchub/

Genes (100):
ITIH1, APOH, TMEM229A, FNDC7, MASP2, HSD17B6, TEX26, ABCB4, PLG, CPB2, F13B, APOC4-APOC2, HSD11B1, CALR3, CLDN14, ABCG8, F2, RBP4, GPR88, HRG, ABCG5, AGXT, C1orf141, FGGY, F12,
HORMAD2, G6PC1, MTHFS, TKFC, GCKR, SERPINC1, KNG1, CYP7A1, GCK, AMBP, MLIP, APOA5, LRRC20, FETUB, DAO, MLXIPL, GLYCTK, APOC1, SLC27A5, ST20-MTHFS, GALK1, ALDOB, CPN2, CYB561A3, TF,
SLC22A7, F9, CDO1, ABCA6, ANG, PRAMEF10, SCP2, SLC38A3, MST1, PXMP2, CYP2A13, IL27, PKLR, ABCC6, APOC3, CYP8B1, CFHR1, SERPIND1, HAAO, IL13, INHBC, SLC22A25, CFHR2, HAO1, ARG1,
G0S2, NR1I3, CCL16, PIPOX, SLC10A1, PROK1, OR5H2, SLC22A1, HCN3, HSD17B13, GC, SVEP1, HJV, GBP7, PFKFB1, ADH4, UPB1, PROC, OXER1, DYNLT5, RTP3, PON1, KRTAP5-6, TFR2, CD14

Gene set: LINC00880
